# Pathogenic Escherichia coli infection

Organism: Homo sapiens
Source: miEAA, miRPathDB KEGG mature

microRNAs (44):
- hsa-let-7b-5p
- hsa-let-7e-5p
- hsa-let-7i-5p
- hsa-miR-1-3p
- hsa-miR-1180-3p
- hsa-miR-1233-5p
- hsa-miR-124-3p
- hsa-miR-1252-3p
- hsa-miR-1295a
- hsa-miR-144-5p
- hsa-miR-146a-5p
- hsa-miR-193b-3p
- hsa-miR-200b-3p
- hsa-miR-200c-3p
- hsa-miR-203a-3p
- hsa-miR-208b-3p
- hsa-miR-221-3p
- hsa-miR-25-3p
- hsa-miR-29a-3p
- hsa-miR-29b-3p
- hsa-miR-30a-5p
- hsa-miR-3126-5p
- hsa-miR-3148
- hsa-miR-340-5p
- hsa-miR-34c-3p
- hsa-miR-3688-3p
- hsa-miR-423-5p
- hsa-miR-429
- hsa-miR-4471
- hsa-miR-4475
- hsa-miR-4720-5p
- hsa-miR-4799-3p
- hsa-miR-505-3p
- hsa-miR-548aa
- hsa-miR-548ap-3p
- hsa-miR-548t-3p
- hsa-miR-5588-5p
- hsa-miR-6124
- hsa-miR-6834-5p
- hsa-miR-6875-5p
- hsa-miR-708-5p
- hsa-miR-744-5p
- hsa-miR-8059
- hsa-miR-92a-3p
